microRNA set: RP3-388M5.9
Species: Homo sapiens
Database: miEAA, NPInter mature

microRNAs (1):
- hsa-miR-106a-3p
